GO term: phosphoribosylaminoimidazolesuccinocarboxamide synthase activity
Species: Bos taurus
Database: Gene Ontology annotations
Description: Catalysis of the reaction: 5-amino-1-(5-phospho-D-ribosyl)imidazole-4-carboxylate + L-aspartate + ATP = (2S)-2-[5-amino-1-(5-phospho-beta-D-ribosyl)imidazole-4-carboxamido]succinate + ADP + 2 H+ + phosphate.
Identifier: GO:0004639
Parent terms: is a acid-amino acid ligase activity
Aspect: molecular function
Evidence codes: IEA electronic annotation

Genes annotated directly (1):
- PAICS (phosphoribosylaminoimidazole carboxylase and phosphoribosylaminoimidazolesuccinocarboxamide synthase): enables, IEA
